Organism: Candida parapsilosis CDC317
Source: Gene Ontology annotations
Aspect: biological process
Evidence codes: IEA electronic annotation

Genes annotated directly (1):
- CPAR2_808640 (uncharacterized protein): acts upstream of or within, IEA

GO term: L-serine transmembrane import into vacuole
The directed movement of L-serine into the vacuole across the vacuolar membrane.
Identifier: GO:0090516
Parent terms: is a L-serine transport; is a neutral amino acid transmembrane import into vacuole; is a L-alpha-amino acid transmembrane transport
